dyskeratosis congenita
Homo sapiens, Harmonizome dataset DISEASES Text-mining Gene-Disease Association Evidence Scores

A skin disease characterized by cutaneous pigmentation, premature graying, dystrophy of the nails, leukoplakia of the oral mucosa, continuous lacrimation due to atresia of the lacrimal ducts, often thrombocytopenia, anemia, testicular atrophy in the male carriers and predisposition to cancer. (Human Disease Ontology, DOID_2729)

Set type: disease
Association: gene-disease associations from automated text-mining of biomedical literature
Measurement: association by text-mining

Genes (67):
- DKC1 (dyskerin pseudouridine synthase 1)
- NOP10 (NOP10 ribonucleoprotein)
- TINF2 (TERF1 interacting nuclear factor 2)
- NHP2 (NHP2 ribonucleoprotein)
- TERT (telomerase reverse transcriptase)
- SHQ1 (SHQ1, H/ACA ribonucleoprotein assembly factor)
- RTEL1 (regulator of telomere elongation helicase 1)
- TRUB1 (TruB pseudouridine synthase family member 1)
- TRUB2 (TruB pseudouridine synthase family member 2)
- USB1 (U6 snRNA biogenesis phosphodiesterase 1)
- GAR1 (GAR1 ribonucleoprotein)
- CTC1 (CST telomere replication complex component 1)
- TERF1 (telomeric repeat binding factor 1)
- WRAP53 (WD repeat containing antisense to TP53)
- ENY2 (ENY2 transcription and export complex 2 subunit)
- TERF2IP (TERF2 interacting protein)
- ACD (ACD shelterin complex subunit and telomerase recruitment factor)
- SBDS (SBDS ribosome maturation factor)
- TERF2 (telomeric repeat binding factor 2)
- POT1 (protection of telomeres 1)
- MTR (5-methyltetrahydrofolate-homocysteine methyltransferase)
- IKBKG (inhibitor of nuclear factor kappa B kinase regulatory subunit gamma)
- PIGA (phosphatidylinositol glycan anchor biosynthesis class A)
- FANCB (FA complementation group B)
- PDE4C (phosphodiesterase 4C)
- GABRA3 (gamma-aminobutyric acid type A receptor subunit alpha3)
- DDX11 (DEAD/H-box helicase 11)
- DDX11L8 (DEAD/H-box helicase 11 like 8 (pseudogene))
- DGAT2L6 (diacylglycerol O-acyltransferase 2 like 6)
- RUVBL1 (RuvB like AAA ATPase 1)
- BRIP1 (BRCA1 interacting DNA helicase 1)
- STN1 (STN1 subunit of CST complex)
- RECQL4 (RecQ like helicase 4)
- RUVBL2 (RuvB like AAA ATPase 2)
- HBS1L (HBS1 like translational GTPase)
- XPC (XPC complex subunit, DNA damage recognition and repair factor)
- HBG1 (hemoglobin subunit gamma 1)
- GATA2 (GATA binding protein 2)
- XG (Xg glycoprotein (Xg blood group))
- FRMD6 (FERM domain containing 6)
- TP53 (tumor protein p53)
- DDX53 (DEAD-box helicase 53)
- FERMT1 (FERM domain containing kindlin 1)
- RPS14 (ribosomal protein S14)
- SGPL1 (sphingosine-1-phosphate lyase 1)
- MBTPS2 (membrane bound transcription factor peptidase, site 2)
- RUNX1 (RUNX family transcription factor 1)
- AP1M2 (adaptor related protein complex 1 subunit mu 2)
- AP2M1 (adaptor related protein complex 2 subunit mu 1)
- SEC23B (SEC23 homolog B, COPII component)
- CSF2 (colony stimulating factor 2)
- FES (FES proto-oncogene, tyrosine kinase)
- MDM4 (MDM4 regulator of p53)
- RGMA (repulsive guidance molecule BMP co-receptor a)
- BCL11A (BCL11 transcription factor A)
- USH1C (USH1 protein network component harmonin)
- SIRT7 (sirtuin 7)
- ST14 (ST14 transmembrane serine protease matriptase)
- HNMT (histamine N-methyltransferase)
- ELANE (elastase, neutrophil expressed)
- CPN1 (carboxypeptidase N subunit 1)
- LIG4 (DNA ligase 4)
- ASPA (aspartoacylase)
- BRCA2 (BRCA2 DNA repair associated)
- IL3 (interleukin 3)
- RPS19 (ribosomal protein S19)
- BGN (biglycan)
